mdamb468
Homo sapiens, Harmonizome dataset GeneRIF Biological Term Annotations

Set type: biological term
Association: gene-biological term associations from literature-supported statements describing functions of genes
Measurement: association by literature curation

Genes (16):
VIPR1, DNMT1, HDAC1, AKT1, SEMA3A, PYHIN1, CD24, TP53, CEBPB, ESR1, EGFR, GUCY1A2, BRCA1, MTOR, WT1, CD44
